# MEOX1 (mesenchyme homeobox 1)

Organism: Homo sapiens
Source: ChEA3 tissue library, liver
Content: genes co-expressed with the factor in samples of this tissue

Co-expressed genes (300):
KRT38, GIPC3, AP000357.4, WNT10B, MTND1P29, OR4A21P, RNF182, MRM3P1, SSMEM1, DASS-312M4.10, HMGB1P29, CCN5, LL22NC03-30E12.11, ST13P16, AP000860.2, WARS1P1, CALHM3, RP11-76E16.2, KCNJ18, FOLR1, RP11-728L1.1, RPLP2P1, TRBV12-3, CTB-31N19.2, TUBB8P4,
OR7E31P, TRAV3, AC104389.32, IFNB1, TRBV10-3, AC007908.1, ANP32D, RP13-52K8.1, CTD-2193P3.1, NDUFS5P6, CTC-295J13.3, RAP1BP3, RP4-801G22.2, FOXN1, RP11-187E13.3, RP11-648L3.1, RP11-457I16.4, RP11-62E14.2, ATP5MC1P8, PCMTD1P3, RAD21L1, DNM1P32, AC009474.1, RP13-177J6.4, PRAMEF17,
BEGAIN, CTC-260E6.9, CD1A, FBP2P1, PASD1, CTC-505O3.1, RP11-474C8.3, ART1, OR2Z1, IGHV1OR15-6, MICD, GLP2R, SLC16A6, RPL12P42, SPINK13, ALPI, MTND2P29, PPP1R17, AC103563.4, HMX3, OR2L6P, AC016717.1, RP11-719K4.7, OR2T8, TRDV1,
HNRNPA1P38, AC055733.1, NKD2, SPINK5, TBC1D28, NYAP2, ATP6V1E1P1, SPMAP2, RP11-486O13.5, ACTL7A, COX8C, MTND2P38, KIF26A, OR51B4, RP11-701I24.1, RP11-677M14.6, MFSD12, PRDX1P1, RP4-575N6.2, PRKAR1AP1, CTD-2224J9.7, AHRR, AC008074.5, TMED10P2, BCAS2P2,
RP1-130G2.1, CEP72, MUC12, TMEM178B, C18orf63, CTD-2287O16.3, RP1-258N20.3, RP11-435F17.1, RP4-801G22.3, RP11-178D12.2, RPL23AP15, CRTC3, TRIP13, DUX4L47, EEF1A2, TRIM64, AC010492.2, SLCO3A1, TEX36, AC138647.1, TBX1, RP11-451F20.1, TRHR, HOXC11, H3P44,
PRORY, RPL23AP45, PPBPP1, CTD-2547E10.3, USF1P1, RP11-152C15.1, OR51C1, CTD-2228K2.2, ZNF860, SAMD11, SH3GL2, NBPF4, IGKV3D-7, RPL7P3, HORMAD1, CD55, PSMA8, EIF1P4, OLFML2A, KLHL35, GNG3, DDX11L5, RP11-844G16.1, TATDN2P1, CELSR2,
RP11-56M3.1, DBF4P1, TRBV6-6, SEL1L2, AC002486.3, HNRNPA3P12, OLR1, RP11-434D2.9, RP11-407P2.1, GPR152, FOXL2, IQGAP1, HMG20B, MN1, GLRA4, HOXC13, BACE2, IGFL1P1, SLC6A7, MCIDAS, RP11-290O12.1, DRGX, HCN2, SLC9B1P4, RSL24D1P1,
FOXE1, RPS3AP39, LLNLR-271C9.1, FBXL16, TRIM49, SMC1A, AC107083.1, AC133965.1, RP11-622C24.1, RPS13P2, MYO1E, DUX4L27, MTND1P15, IRS4, DLX4, M1AP, IGHV1OR15-3, TRAV17, RP11-423F24.3, ANLN, ANO2, FZD10, RPL23AP77, RP4-803A2.1, KIAA1549,
POLA1, NXNL1, GSDMA, BCOR, VIT, GSTA12P, SLC7A5, KRT80, CCDC166, PIERCE2, TOGARAM2, MYO10, RP6-24A23.6, AC005795.1, OR7E109P, GPRC6A, RP11-810P12.1, NBPF6, SBK3, FSTL4, HOXA13, CALM2P3, RP11-582E3.4, CLPTM1L, SPDL1,
PTDSS2, AC006116.14, MTND5P25, FAM81A, RPL12P24, CAMKK1, FTSJ1, FOXL2NB, HOXC10, PLCH1, DUX4, ALPP, OR2B6, AC008155.2, ITPR1, ARL14EPL, AC018892.3, PDZD4, FTLP8, TRABD2A, TRAV20, NUP160, RP3-393E18.1, RP11-798K23.5, LRFN4,
MTND1P8, VTI1BP2, CUX1, TRPC2, OR51B5, NPTX1, AC092570.1, RP11-373E16.1, PLXND1, EIF2S2P3, FREM3, OR2B2, ICE1, RPS23P8, MCM2, OR51M1, IGF1R, OR51B2, SLF1, EN2, RP3-477M7.5, NUB1, PIK3C2B, COX7A2P1, OR51B3P,
SCARA5, GNL3L, RPL26P19, ASS1P1, CFAP58, SET, NPM1P9, XRCC2, CIMAP1D, MTND2P9, HUWE1, YWHAEP1, EIF2S3, PTMAP8, SETSIP, SLC5A5, NIPA1, AF277315.19, ADCY3, PRELID3A, HPDL, PPIAP31, RP11-159H3.1, MTND1P11, RP11-50D9.1
